GO term: neutrophil-mediated killing of fungus
Species: Homo sapiens
Database: Gene Ontology annotations
Description: The directed killing of a fungal cell by a neutrophil.
Identifier: GO:0070947
Synonyms: neutrophil mediated killing of fungus
Parent terms: is a neutrophil-mediated killing of symbiont cell; part of defense response to fungus
Aspect: biological process
Evidence codes: IDA direct assay; IMP mutant phenotype

Genes annotated directly (3):
- ARG1 (arginase 1): involved in, IMP PMID:15546957
- ELANE (elastase, neutrophil expressed): involved in, IDA PMID:28574339
- MPO (myeloperoxidase): involved in, IDA PMID:20974672; IDA PMID:28574339
